Organism: Caenorhabditis elegans
Source: WormBase development annotations

Genes expressed at this stage: WBPaper00040986 (56):
alr-1 ama-1 attf-4 C25D7.10 C50F7.5 cdc-5L ceh-16 ceh-21 ceh-41 ceh-43 ceh-6 cep-1 cnd-1 dhhc-10 die-1 dsl-1 egl-27 egl-5 elt-1 elt-6 eor-1 F21D5.9 fkh-4 gadr-1 ges-1
glp-1 lin-26 lin-39 lsy-27 mab-5 madf-10 mnm-2 moe-3 myrf-2 nfyb-1 nhr-171 nhr-23 nhr-25 nhr-49 nhr-68 nhr-69 pal-1 pgp-3 pha-4 R144.3 rad-54.L2 rbm-26 saeg-2 sdz-28 sup-37
swsn-7 tbx-8 tps-2 ttx-3 unc-130 zip-8

Life stage: 361 min post first-cleavage Ce
The time period encompassing the 361st minute post first cleavage at 20 Centigrade with respect to Sulston's lineage tree.
Identifier: WBls:0000472
Parent terms: is a occurrent; is a C. elegans life stage occurring during bean embryo; part of bean embryo Ce
